Set: 17470200-Table1
Species: Homo sapiens
Database: Harmonizome dataset GeneSigDB Published Gene Signatures
Study: PMID:17470200
Link: http://genesigdb.org/genesigdb/signaturedetail.jsp?signatureId=17470200-Table1
Set type: PubMedID
Association: gene-PubMedID associations by PubMedID of publication reporting gene signature
Measurement: association by data aggregation

Genes (10):
ADGRL1 BRAP CCN1 CCN2 CTDSPL2 PTX3 RASGRF2 SEPSECS TCF21 ZNF587
